Organism: Homo sapiens
Source: ChEA3, ENCODE ChIP-seq library
Content: genes bound by the factor in one ENCODE ChIP-seq experiment

Putative targets (135):
ABCB4 ACSF3 ADNP AKR1B1 ANKRD40 ARID1A ARID2 ARID5B BCAS4 BMS1 BTRC CALM1 CCDC59 CCL3 CCNL1 CTNNB1 DENND4B DNAJB2 DPY19L4 DUS1L DUSP16 DYRK1A FAABTP FAM184A FCRLA
FLI1 FSD2 GSTCD H1-2 H1-3 H1-4 H1-5 H2AC16 H2AC4 H2AC6 H2AC8 H2BC4 H2BC5 H2BC8 H3C2 HIRA HMGA1 INTS12 JUN KAT6A KLF11 KLF2 KLF6 KLF7 KLHDC2
KLLN KMT2E KMT2E-AS1 LAT2 LINC00273 LINC00339 LMO2 LSM14B LY9 MALAT1 MAP1LC3B2 MDM2 MEF2A MIR1286 MIR142 MIR155HG MIR3190 MIR3191 MIR3648-1 MIR4437 MIR663A MIR663B MRPL40 NDUFS7 NEAT1
NR4A3 NUP88 OFD1 OXR1 PARP2 PGBD4 PLD4 PNRC1 POLDIP3 POLI PRELID3A PRSS27 PTEN RCOR1 RHEB RHOB RNU11 RNU12 RPAIN RPPH1 RPS20 RPS7 S100PBP SGCA SLC25A23
SLC39A13 SLC39A3 SLC44A1 SMARCD2 SMG5 SNORA80B SNORD54 SSBP1 ST6GALNAC4 ST8SIA4 STAB2 SYNCRIP SYT11 TARS2 TMED1 TMEM117 TMEM79 TNFRSF17 TOB2 TOR1AIP1 TRAPPC2 TSPOAP1 TTI2 TXLNB UBALD2
VIPR1 WDR74 YARS1 YWHAH ZBED5 ZNF296 ZNF341 ZNF382 ZNF529 ZPBP2

Experiment (factor, cell type, genome): MEF2C GM12878 HG19
